Structure: phrenic nerve
Species: Mus musculus
Database: Alliance of Genome Resources curated wild-type expression
Identifier: EMAPA:17813
Parent terms: is a spinal nerve
Aspect: anatomical structure

Genes expressed here (11):
- Syp (synaptophysin): (TS26, immunohistochemistry) PMID:23103965; (TS26, immunohistochemistry) PMID:12458206
- Syn2 (synapsin II): (TS23, immunohistochemistry) PMID:12895513; (TS22, immunohistochemistry) PMID:12895513; 1 more
- Stx1a (syntaxin 1A (brain)): (TS28, immunohistochemistry) PMID:10398046
- S100b (S100 protein, beta polypeptide, neural): (TS26, immunohistochemistry) PMID:18854036
- Gap43 (growth associated protein 43): (TS22, immunohistochemistry) PMID:12895513; (TS23, immunohistochemistry) PMID:12895513; 1 more
- Syt2 (synaptotagmin II): (TS21, immunohistochemistry) PMID:19345204; (TS23, immunohistochemistry) PMID:19345204; 1 more
- Nedd4 (neural precursor cell expressed, developmentally down-regulated 4): (TS26, knock-in reporter) PMID:19345204
- Syn3 (synapsin III): (TS26, immunohistochemistry) PMID:12895513; (TS22, immunohistochemistry) PMID:12895513; 1 more
- Nefm (neurofilament, medium polypeptide): (TS21, immunohistochemistry) PMID:19345204; (TS27, immunohistochemistry) PMID:27381259; 7 more
- Ephb2 (Eph receptor B2): (TS20, immunohistochemistry) PMID:8134103
- Syn1 (synapsin I): (TS26, immunohistochemistry) PMID:12895513; (TS22, immunohistochemistry) PMID:12895513; 1 more
